Organism: Macaca mulatta
Source: Gene Ontology annotations
Aspect: cellular component
Evidence codes: IEA electronic annotation

Genes annotated directly (3):
- MYH10: located in, IEA
- MYH14: located in, IEA
- MYH9: located in, IEA

GO term: myosin II filament
A bipolar filament composed of myosin II molecules.
Identifier: GO:0097513
Parent terms: is a myosin filament
